Organism: Homo sapiens
Source: Harmonizome dataset GeneSigDB Published Gene Signatures
Set type: PubMedID
Association: gene-PubMedID associations by PubMedID of publication reporting gene signature
Measurement: association by data aggregation

Genes (14):
UBE2I SEC61A1 MAN2A2 MOGS CUL1 RBX1 FBXO2 CANX LEMD3 SKP1 UGGT1 GANAB EDEM1 SAE1

Gene set: 19695104-AF1-2
Study: PMID:19695104
Link: http://genesigdb.org/genesigdb/signaturedetail.jsp?signatureId=19695104-AF1-2
